Organism: Mus musculus
Source: miEAA, GO Annotations indirect mature

microRNAs (17):
mmu-miR-466f-3p, mmu-miR-466l-5p, mmu-miR-466i-3p, mmu-miR-362-3p, mmu-miR-467f, mmu-miR-669f-3p, mmu-miR-466n-5p, mmu-miR-669l-5p, mmu-miR-376c-3p, mmu-miR-329-3p, mmu-miR-466d-5p, mmu-miR-669p-5p, mmu-miR-466i-5p, mmu-miR-466k, mmu-miR-669a-5p, mmu-miR-324-3p, mmu-miR-669f-5p

microRNA set: long-chain-3-hydroxyacyl-CoA dehydrogenase activity (GO:0016509)
